# site of polarized growth

Organism: Homo sapiens
Source: Harmonizome dataset GO Cellular Component Annotations 2015
Set type: cellular component

Any part of a cell where non-isotropic growth takes place. (Gene Ontology, GO_0030427)

Genes (118):
- SIRT2 (sirtuin 2)
- CTNND1 (catenin delta 1)
- DICER1 (dicer 1, ribonuclease III)
- PTK2B (protein tyrosine kinase 2 beta)
- SHANK2 (SH3 and multiple ankyrin repeat domains 2)
- CRP (C-reactive protein)
- ABI1 (abl interactor 1)
- IQGAP1 (IQ motif containing GTPase activating protein 1)
- APC (APC regulator of Wnt signaling pathway)
- CDKL5 (cyclin dependent kinase like 5)
- TIMP2 (TIMP metallopeptidase inhibitor 2)
- STX3 (syntaxin 3)
- NDRG2 (NDRG family member 2)
- STMN2 (stathmin 2)
- NRP1 (neuropilin 1)
- RASGRF1 (Ras protein specific guanine nucleotide releasing factor 1)
- KPTN (kaptin, actin binding protein)
- NEFL (neurofilament light chain)
- TRPV4 (transient receptor potential cation channel subfamily V member 4)
- PPP1R9A (protein phosphatase 1 regulatory subunit 9A)
- EPS8 (EGFR pathway substrate 8, signaling adaptor)
- PTPRO (protein tyrosine phosphatase receptor type O)
- KATNA1 (katanin catalytic subunit A1)
- DNM2 (dynamin 2)
- TMOD2 (tropomodulin 2)
- ANG (angiogenin)
- RUFY3 (RUN and FYVE domain containing 3)
- MAP3K12 (mitogen-activated protein kinase kinase kinase 12)
- RTN4R (reticulon 4 receptor)
- COBL (cordon-bleu WH2 repeat protein)
- MAPT (microtubule associated protein tau)
- DTNBP1 (dystrobrevin binding protein 1)
- MYO5A (myosin VA)
- DVL1 (dishevelled segment polarity protein 1)
- THY1 (Thy-1 cell surface antigen)
- SETX (senataxin)
- TPM3 (tropomyosin 3)
- NRSN1 (neurensin 1)
- DPYSL3 (dihydropyrimidinase like 3)
- ZPR1 (ZPR1 zinc finger)
- SHTN1 (shootin 1)
- PREX1 (phosphatidylinositol-3,4,5-trisphosphate dependent Rac exchange factor 1)
- ADGRL1 (adhesion G protein-coupled receptor L1)
- GPRIN1 (G protein regulated inducer of neurite outgrowth 1)
- PSEN1 (presenilin 1)
- IGHMBP2 (immunoglobulin mu DNA binding protein 2)
- CIB1 (calcium and integrin binding 1)
- PSEN2 (presenilin 2)
- WHRN (whirlin)
- CNR1 (cannabinoid receptor 1)
- ITGA3 (integrin subunit alpha 3)
- CXADR (CXADR cell adhesion molecule)
- USP9X (ubiquitin specific peptidase 9 X-linked)
- ALS2 (alsin Rho guanine nucleotide exchange factor ALS2)
- TSC2 (TSC complex subunit 2)
- CRTAC1 (cartilage acidic protein 1)
- BASP1 (brain abundant membrane attached signal protein 1)
- EXOC8 (exocyst complex component 8)
- FRMD7 (FERM domain containing 7)
- FGF13 (fibroblast growth factor 13)
- CDK5 (cyclin dependent kinase 5)
- PI4K2A (phosphatidylinositol 4-kinase type 2 alpha)
- LRRTM1 (leucine rich repeat transmembrane neuronal 1)
- STMN3 (stathmin 3)
- DCTN2 (dynactin subunit 2)
- ADCY10 (adenylate cyclase 10)
- MAPK8IP1 (mitogen-activated protein kinase 8 interacting protein 1)
- GSK3B (glycogen synthase kinase 3 beta)
- GPM6A (glycoprotein M6A)
- DLG3 (discs large MAGUK scaffold protein 3)
- LMTK1 (lemur tail kinase 1)
- FKBP15 (FKBP prolyl isomerase family member 15)
- TSHZ3 (teashirt zinc finger homeobox 3)
- SNAP25 (synaptosome associated protein 25)
- CTTN (cortactin)
- ERC2 (ELKS/RAB6-interacting/CAST family member 2)
- DSCAM (DS cell adhesion molecule)
- TNK2 (tyrosine kinase non receptor 2)
- TIAM2 (TIAM Rac1 associated GEF 2)
- STMN4 (stathmin 4)
- APBB2 (amyloid beta precursor protein binding family B member 2)
- SIGMAR1 (sigma receptor chaperone 1)
- PAK1 (p21 (RAC1) activated kinase 1)
- PARD3 (par-3 family cell polarity regulator)
- CDK5R1 (cyclin dependent kinase 5 regulatory subunit 1)
- NTRK2 (neurotrophic receptor tyrosine kinase 2)
- INPP5J (inositol polyphosphate-5-phosphatase J)
- MYH14 (myosin heavy chain 14)
- GRM6 (glutamate metabotropic receptor 6)
- NGEF (neuronal guanine nucleotide exchange factor)
- ARHGAP4 (Rho GTPase activating protein 4)
- SNX18 (sorting nexin 18)
- KLC1 (kinesin light chain 1)
- APBB1 (amyloid beta precursor protein binding family B member 1)
- DOCK7 (dedicator of cytokinesis 7)
- TRPM1 (transient receptor potential cation channel subfamily M member 1)
- KATNB1 (katanin regulatory subunit B1)
- PCDH9 (protocadherin 9)
- FKBP4 (FKBP prolyl isomerase 4)
- TRPV2 (transient receptor potential cation channel subfamily V member 2)
- EPHA4 (EPH receptor A4)
- SNCB (synuclein beta)
- SNCA (synuclein alpha)
- ORAI2 (ORAI calcium release-activated calcium modulator 2)
- GDPD5 (glycerophosphodiester phosphodiesterase domain containing 5)
- BOC (BOC cell adhesion associated, oncogene regulated)
- TOR1A (torsin family 1 member A)
- MYH10 (myosin heavy chain 10)
- PTCH1 (patched 1)
- IGF2BP1 (insulin like growth factor 2 mRNA binding protein 1)
- AMFR (autocrine motility factor receptor)
- OTX2 (orthodenticle homeobox 2)
- TWF2 (twinfilin actin binding protein 2)
- RAC3 (Rac family small GTPase 3)
- PAFAH1B1 (platelet activating factor acetylhydrolase 1b regulatory subunit 1)
- CXCR4 (C-X-C motif chemokine receptor 4)
- DPYSL2 (dihydropyrimidinase like 2)
- TSC1 (TSC complex subunit 1)

Link: http://amigo.geneontology.org/amigo/term/GO:0030427
